Absence of subcutaneous fat
Homo sapiens, DisGeNET, all sources

UMLS: C0241267
Class: Finding

Score 0.1 to 0.3 (11):
CAV1 ERCC2 ERCC3 ERCC4 GTF2E2 KCNJ6 LMNA RNF113A POLR3A MPLKIP GTF2H5
